Organism: Mus musculus
Source: Enrichr library MGI Mammalian Phenotype 2017
Set type: genes associated with a phenotype

Genes (55):
Acan Acvr1 Ank Bmal1 Bmpr1b Bpnt2 C1rl Cacna1s Chkb Chtop Col11a1 Col1a1 Col1a2 Col2a1 Col9a2 Comp Cpap Cyp27b1 Dnase1l2 Duoxa2 Enpp1 Errfi1 Fbn2 Fgf9 G6pc1
Gdf5 Gsc Hoxd10 Hoxd12 Hspg2 Idua Ihh Il6st Lrrk1 Ltbp3 Mapkapk2 Mmp14 Nsun2 Phex Prg4 Rhobtb3 Shh Slc25a21 Slc26a2 Smad3 Smoc1 Ssbp2 Sumf1 Syvn1 Tent5a
Thra Tram2 Wnt9a Zap70 Zeb1

Set: MP:0002932 abnormal joint morphology
